# E2f1 (E2F transcription factor 1)

Organism: Drosophila melanogaster
Source: TFLink, small- and large-scale evidence

Targets (3):
hid, PCNA, PolA1
